Gene set: PMC3313594 F3
Species: Homo sapiens
Database: Enrichr library PFOCR Pathways 2023
Study: PMC3313594
Set type: genes read from a pathway figure of a published paper
Resource: https://pfocr.wikipathways.org/

Genes (11):
- TF (transferrin)
- SMAD5 (SMAD family member 5)
- TRF
- SMAD6 (SMAD family member 6)
- SMAD3 (SMAD family member 3)
- SMURF2 (SMAD specific E3 ubiquitin protein ligase 2)
- SMAD1 (SMAD family member 1)
- SMAD7 (SMAD family member 7)
- SMURF1 (SMAD specific E3 ubiquitin protein ligase 1)
- SMAD2 (SMAD family member 2)
- SMAD4 (SMAD family member 4)
